# positive regulation of superoxide dismutase activity

Organism: Mus musculus
Source: Gene Ontology annotations
Aspect: biological process
Evidence codes: IMP mutant phenotype; ISO sequence orthology

Any process that activates or increases the frequency, rate or extent of superoxide dismutase activity.

Genes annotated directly (3):
- Sirt3 (sirtuin 3): involved in, ISO
- Atp7a (ATPase, copper transporting, alpha polypeptide): acts upstream of or within, IMP PMID:17511
- Rgn (regucalcin): involved in, ISO

Identifier: GO:1901671
Synonyms: activation of superoxide:superoxide oxidoreductase activity; positive regulation of superoxide:superoxide oxidoreductase activity; up regulation of superoxide dismutase activity; up regulation of superoxide:superoxide oxidoreductase activity; up-regulation of superoxide dismutase activity; up-regulation of superoxide:superoxide oxidoreductase activity
Parent terms: is a positive regulation of oxidoreductase activity; is a regulation of superoxide dismutase activity
